# PD226593

Organism: Homo sapiens
Source: Probes & Drugs

Targets (7):
- ALDH1A1 (aldehyde dehydrogenase 1 family member A1): biochemical pActivity 4.55
- MAPT (microtubule associated protein tau): biochemical pActivity 4.6
- HSD17B10 (hydroxysteroid 17-beta dehydrogenase 10): biochemical pActivity 4.5
- NPC1 (NPC intracellular cholesterol transporter 1): biochemical pActivity 6.35
- RAB9A (RAB9A, member RAS oncogene family): biochemical pActivity 5.45
- HPGD (15-hydroxyprostaglandin dehydrogenase): biochemical pActivity 4.55
- KDM4E (lysine demethylase 4E): biochemical pActivity 4.55
